# MYO3B-AS1

Organism: Homo sapiens
Source: Enrichr library lncHUB lncRNA Co-Expression
Set type: genes whose expression correlates most with the named gene across public RNA-seq samples
Resource: https://amp.pharm.mssm.edu/lnchub/

Genes (100):
- ADAM20 (ADAM metallopeptidase domain 20)
- MYO6 (myosin VI)
- SLC9C1 (solute carrier family 9 member C1)
- TVP23C (trans-golgi network vesicle protein 23 homolog C)
- KIF27 (kinesin family member 27)
- GHSR (growth hormone secretagogue receptor)
- TAS2R3 (taste 2 receptor member 3)
- SPATA12 (spermatogenesis associated 12)
- TAS2R30 (taste 2 receptor member 30)
- NEK10 (NIMA related kinase 10)
- OR1L6 (olfactory receptor family 1 subfamily L member 6)
- ZNF793 (zinc finger protein 793)
- TULP4 (TUB like protein 4)
- ANKRD36 (ankyrin repeat domain 36)
- SLC60A2 (solute carrier family 60 member 2)
- PATJ (PATJ crumbs cell polarity complex component)
- VPS13B (vacuolar protein sorting 13 homolog B)
- DNAH14 (dynein axonemal heavy chain 14)
- ZNF91 (zinc finger protein 91)
- GJA9 (gap junction protein alpha 9)
- RALGPS2 (Ral GEF with PH domain and SH3 binding motif 2)
- FAM241A (family with sequence similarity 241 member A)
- KMT2C (lysine methyltransferase 2C)
- MBD5 (methyl-CpG binding domain protein 5)
- ULK4 (unc-51 like kinase 4)
- STH (saitohin)
- IQCJ (IQ motif containing J)
- MUC19 (mucin 19, oligomeric (gene/pseudogene))
- NOTCH2NLA (notch 2 N-terminal like A)
- ZNF43 (zinc finger protein 43)
- CCDC7 (coiled-coil domain containing 7)
- SUMO4 (small ubiquitin like modifier 4)
- SCGB2A2 (secretoglobin family 2A member 2)
- ZNF124 (zinc finger protein 124)
- BRWD1 (bromodomain and WD repeat domain containing 1)
- TAS2R50 (taste 2 receptor member 50)
- HAPSTR1 (HUWE1 associated protein modifying stress responses)
- RCOR3 (REST corepressor 3)
- KRABD5 (KRAB domain containing 5)
- ZNF587B (zinc finger protein 587B)
- CDR1 (cerebellar degeneration related 1)
- KIAA0825 (KIAA0825)
- ATOSA (atos homolog A)
- LDHAL6B (lactate dehydrogenase A like 6B)
- OCLM
- OR14K1 (olfactory receptor family 14 subfamily K member 1)
- ANKRD36B (ankyrin repeat domain 36B)
- POU5F2 (POU domain class 5, transcription factor 2)
- RC3H1 (ring finger and CCCH-type domains 1)
- ZNF33A (zinc finger protein 33A)
- UBN2 (ubinuclein 2)
- SPICE1 (spindle and centriole associated protein 1)
- ZNF460 (zinc finger protein 460)
- CACNB4 (calcium voltage-gated channel auxiliary subunit beta 4)
- ZBTB37 (zinc finger and BTB domain containing 37)
- ZNF790 (zinc finger protein 790)
- OR14A2 (olfactory receptor family 14 subfamily A member 2)
- SPATA31G1 (SPATA31 subfamily G member 1)
- MAK (male germ cell associated kinase)
- RNF133 (ring finger protein 133)
- GDAP2 (ganglioside induced differentiation associated protein 2)
- WDR74 (WD repeat domain 74)
- WDPCP (WD repeat containing planar cell polarity effector)
- ALMS1 (ALMS1 centrosome and basal body associated protein)
- DCDC1 (doublecortin domain containing 1)
- FSIP2 (fibrous sheath interacting protein 2)
- SPDYE1 (speedy/RINGO cell cycle regulator family member E1)
- PBOV1 (prostate and breast cancer overexpressed 1)
- ZBED6 (zinc finger BED-type containing 6)
- NEBL (nebulette)
- CPLANE1 (ciliogenesis and planar polarity effector complex subunit 1)
- ASH1L (ASH1 like histone lysine methyltransferase)
- ZNF518A (zinc finger protein 518A)
- OR13G1 (olfactory receptor family 13 subfamily G member 1)
- SCUBE2 (signal peptide, CUB domain and EGF like domain containing 2)
- ARHGAP29 (Rho GTPase activating protein 29)
- GREB1L (GREB1 like retinoic acid receptor coactivator)
- DENND1B (DENN domain containing 1B)
- ENPP5 (ectonucleotide pyrophosphatase/phosphodiesterase family member 5)
- SKIL (SKI like proto-oncogene)
- TYW5 (tRNA-yW synthesizing protein 5)
- SCGB1D2 (secretoglobin family 1D member 2)
- GCNT7 (glucosaminyl (N-acetyl) transferase family member 7)
- ZNF283 (zinc finger protein 283)
- ZNF782 (zinc finger protein 782)
- OR13H1 (olfactory receptor family 13 subfamily H member 1)
- ANKRD30A (ankyrin repeat domain 30A)
- DNAH7 (dynein axonemal heavy chain 7)
- ANKRD26 (ankyrin repeat domain 26)
- TAS2R19 (taste 2 receptor member 19)
- GPATCH2 (G-patch domain containing 2)
- SPDYE5 (speedy/RINGO cell cycle regulator family member E5)
- DSPP (dentin sialophosphoprotein)
- ZNF814 (zinc finger protein 814)
- ZNF678 (zinc finger protein 678)
- MYO3B (myosin IIIB)
- TAS2R13 (taste 2 receptor member 13)
- SPDYE16 (speedy/RINGO cell cycle regulator family member E16)
- MYSM1 (Myb like, SWIRM and MPN domains 1)
- GALNTL5 (polypeptide N-acetylgalactosaminyltransferase like 5)
